Organism: Homo sapiens
Source: miEAA, miRTarBase mature

microRNAs (113):
- hsa-let-7e-3p
- hsa-miR-101-3p
- hsa-miR-103a-3p
- hsa-miR-107
- hsa-miR-1179
- hsa-miR-1183
- hsa-miR-1206
- hsa-miR-124-3p
- hsa-miR-124-5p
- hsa-miR-125b-2-3p
- hsa-miR-1273h-5p
- hsa-miR-1278
- hsa-miR-1293
- hsa-miR-1323
- hsa-miR-143-3p
- hsa-miR-149-3p
- hsa-miR-15a-5p
- hsa-miR-15b-5p
- hsa-miR-16-5p
- hsa-miR-188-5p
- hsa-miR-190a-3p
- hsa-miR-195-5p
- hsa-miR-21-5p
- hsa-miR-25-3p
- hsa-miR-26b-5p
- hsa-miR-30b-3p
- hsa-miR-30c-1-3p
- hsa-miR-30c-2-3p
- hsa-miR-3122
- hsa-miR-3148
- hsa-miR-32-5p
- hsa-miR-335-5p
- hsa-miR-338-3p
- hsa-miR-363-3p
- hsa-miR-363-5p
- hsa-miR-3650
- hsa-miR-367-3p
- hsa-miR-3689a-3p
- hsa-miR-3689b-3p
- hsa-miR-3689c
- hsa-miR-371a-5p
- hsa-miR-371b-5p
- hsa-miR-372-5p
- hsa-miR-373-5p
- hsa-miR-383-3p
- hsa-miR-3913-5p
- hsa-miR-3929
- hsa-miR-3973
- hsa-miR-411-5p
- hsa-miR-424-5p
- hsa-miR-4272
- hsa-miR-4310
- hsa-miR-433-3p
- hsa-miR-4455
- hsa-miR-4470
- hsa-miR-4477a
- hsa-miR-4478
- hsa-miR-4483
- hsa-miR-450a-1-3p
- hsa-miR-4524a-5p
- hsa-miR-4524b-5p
- hsa-miR-454-5p
- hsa-miR-4678
- hsa-miR-4708-5p
- hsa-miR-4728-5p
- hsa-miR-4770
- hsa-miR-485-5p
- hsa-miR-497-5p
- hsa-miR-5011-5p
- hsa-miR-503-5p
- hsa-miR-513c-5p
- hsa-miR-514b-5p
- hsa-miR-5197-5p
- hsa-miR-520g-3p
- hsa-miR-520h
- hsa-miR-545-3p
- hsa-miR-548ag
- hsa-miR-548ai
- hsa-miR-548ba
- hsa-miR-548o-3p
- hsa-miR-5697
- hsa-miR-570-5p
- hsa-miR-590-3p
- hsa-miR-6088
- hsa-miR-616-5p
- hsa-miR-630
- hsa-miR-634
- hsa-miR-646
- hsa-miR-6513-5p
- hsa-miR-6745
- hsa-miR-6756-5p
- hsa-miR-6766-5p
- hsa-miR-6779-5p
- hsa-miR-6780a-5p
- hsa-miR-6785-5p
- hsa-miR-6788-5p
- hsa-miR-6799-5p
- hsa-miR-6838-5p
- hsa-miR-6853-3p
- hsa-miR-6866-3p
- hsa-miR-6883-3p
- hsa-miR-6883-5p
- hsa-miR-6884-5p
- hsa-miR-7106-5p
- hsa-miR-7154-5p
- hsa-miR-7157-5p
- hsa-miR-769-5p
- hsa-miR-7977
- hsa-miR-8060
- hsa-miR-887-5p
- hsa-miR-92a-3p
- hsa-miR-92b-3p
- hsa-miR-93-5p

microRNA set: PLEKHA1
